Transcription factor: HIF3A (hypoxia inducible factor 3 subunit alpha)
Species: Homo sapiens
Database: ChEA3 tissue library, brain
Content: genes co-expressed with the factor in samples of this tissue

Co-expressed genes (300):
GBP1P1 GDPGP1 RBM22P2 SUSD2 PLD4 HS3ST1 LINGO4 NEFHP1 BTBD7P1 RP4-725G10.4 AP1M1 KCNJ15 RP5-991C6.2 IFITM10 TRAV9-1 FXYD7 OR4M1 FAM187B KCNJ2 CABP7 PRNT RP11-296C13.1 RP11-134L4.2 GXYLT1P1 CTB-88F18.4
MTND6P13 KRTAP13-6P HEPACAM RP11-111G20.3 APOOL LRRC69 MAGEB18 OR2A14 RP5-1121H13.1 SLC18A3 HSPB7 KATNBL1P1 OR13C6P AQP2 MTRNR2L3 RP11-1152B5.1 MARK2P13 RP11-154D6.2 VN1R36P RP11-46I1.2 HSPB6 MRPS33P3 ATAD3C AKR1C8 OTOP2
SLFN14 MAP7D2 SHOX RP11-217O12.1 RPSAP48 OR10W1 BTBD9 LMOD3 FAM90A3 CPEB1 ANKRD33 ADRA1D ZNF688 RP11-756P10.7 MARVELD2 TSPAN8 RP11-294C11.7 TPD52L1 OTOF SEC63P2 RP11-38O23.4 PSMA8 RP11-118H4.3 UTS2 NEFMP1
LPIN3 CNNM2 LCMT2 SLC2A4 CTAGE15 NABP1 OR11H3P MEIKIN IGLV1-50 NEFH SPATA4 HLFP1 TNFSF13B RSPO4 LIN52 CHST12 HOXC8 SDR16C5 AC084121.14 IRF2BPL MTRNR2L4 TTC39B RP11-445P17.6 MIXL1 BTN3A2
RP11-153M7.1 MTND2P24 PAQR7 KIAA1210 USP8 MIX23 CFAP251 PPM1N MTND4P4 RAB3D NUPR1 KRT8P26 BTNL9 KAT7 ZNG1C SCYL3 DPPA4 RP11-307I2.1 SLC10A6 ZNF26 KCNK3 CHODL MACC1 MNX1 FOXP1
FADS3 KRTDAP PLEKHA3 RPS6KA6 SP100 PDGFD LIPH TAPT1 ZNF101P1 SLC25A48 ME2 FAM90A4P INMT CICP27 MSR1 METTL21A ATP5F1D MCAM NKX3-1 TRIM72 PCDHGA10 CCDC122 CYB5R3 TNS1 NME7
PHOSPHO1 RP11-386B1.1 MTND4P12 AL354828.2 LTBR TAPBPL RNF168 ZNHIT1 GP1BB SCIN SAG GPR35 ORC6 RAB12 PAN3 RP3-499B10.3 CALCB PCDHB1 CCDC92 CDC42SE1 HNRNPA1P54 ZNF333 AC006994.3 RP11-248E9.1 CFTRP2
ARID3A NOG RP1-197J16.1 OR7A18P DUX4L21 PDZD7 RP11-222O23.1 FNDC10 RP11-244C20.2 RP11-507F16.1 RP5-994D16.11 RP11-321E2.12 CHCHD2P4 SIX3 BUD13P1 RP11-56L13.4 RBMY2GP RP11-665E10.3 CPNE6 AC010086.1 AC010468.3 IGHVIII-44 RP11-1072C15.7 RAB11FIP1 ANKRD20A8P
MS4A13 KIR2DS5 RP11-80N2.2 PRAMEF30P IGHVII-74-1 RP1-20N18.10 CDY19P RP5-905H7.4 RP11-1166P10.8 RP11-325M4.2 KRTAP25-1 RP11-556I14.3 RP11-435O11.5 CNOT4P1 USP9YP32 USP9YP7 RP11-363E6.1 RPS29P24 SLC4A1 RP11-567B20.1 RP11-467M13.3 IGHVII-30-43 RP11-373D7.1 MYO15A RP11-393B14.2
RP11-95P2.4 AC151960.1 IGLV3-24 IGKV1OR2-3 RP11-616M22.10 KRTAP9-7 USP9YP12 DEFB106A XGY1 RP11-736G13.2 DLGAP5P1 IGHVIII-76-1 RP11-143N13.4 RP11-485B17.5 RP11-435I3.1 RP1-43O17.1 OR5AP1P USP9YP18 RP11-767C6.1 RP11-359P18.2 RP11-468N14.4 MRPS5P3 AC004062.2 HSPB1 RP11-536P16.8
CTD-2267G17.2 OR7G15P IGHV1-68 PPP1R26P5 CTD-2526L21.2 RP11-536C10.15 GS1-466O4.5 USP9YP33 IGHEP1 RP11-864G5.8 REXO1L6P REXO1L4P DEFB127 FAM197Y1P RP11-536C10.2 RP11-323I14__A.1 ZNF736P2Y RP11-110F24.1 COX6B1P7 AP000351.4 CRIPTOP1 USP9YP16 IGHV3-22 RP1-43O17.2 DEFB105B
USP9YP23 RP11-168J5.2 OFD1P9Y SEPTIN14P1 RP11-100N3.2 OR5H1 RP11-32D4.1 IGHV3OR16-15 NEK8 OR10AK1P AC114755.2 PGBD4P5 TSPY20P TUBBP11 RP11-73B8.3 AL591704.9 RP11-774G5.1 KRTAP9-10P IGHVIII-5-2 RP11-182J1.11 RP11-344A7.1 MTND4LP31 RNF138P2 RP11-314A15.3 CCND3P2
